Organism: Gallus gallus
Source: Gene Ontology annotations
Aspect: biological process
Evidence codes: IEA electronic annotation

Genes annotated directly (1):
- SLC7A5 (solute carrier family 7 member 5): involved in, IEA

GO term: valine transport
The directed movement of valine, 2-amino-3-methylbutanoic acid, into, out of or within a cell, or between cells, by means of some agent such as a transporter or pore.
Identifier: GO:0015829
Parent terms: is a branched-chain amino acid transport; is a neutral amino acid transport
